GO term: cellular response to dsDNA
Species: Rattus norvegicus
Database: Gene Ontology annotations
Description: Any process that results in a change in state or activity of a cell (in terms of movement, secretion, enzyme production, gene expression, etc.) as a result of a double-stranded DNA stimulus.
Identifier: GO:1990786
Parent terms: is a cellular response to nitrogen compound; is a response to dsDNA
Aspect: biological process
Evidence codes: IEA electronic annotation; IEP expression pattern; ISO sequence orthology

Genes annotated directly (3):
- Epg5 (ectopic P-granules 5 autophagy tethering factor): involved in, IEA; ISO
- Ifnb1 (interferon beta 1): involved in, IEP PMID:33115500
- Riok3 (RIO kinase 3): involved in, IEA; ISO
